Organism: Rattus norvegicus
Source: Rat Genome Database disease ontology annotations
Evidence codes: ISO sequence orthology

Genes annotated directly (1):
- Pde2a (phosphodiesterase 2A): ISO from OMIM; ISO from ClinVar PMID:25741868

Disease: INTELLECTUAL DEVELOPMENTAL DISORDER WITH PAROXYSMAL DYSKINESIA OR SEIZURES
An autosomal recessive complex neurologic disorder characterized by global developmental delay with impaired intellectual development and language delay.
Identifier: DOID:9007371
Synonyms: IDDPADS
Parent terms: is a Neurodevelopmental Disorders; is a brain disease
